Familial benign pemphigus
Homo sapiens, Enrichr library DisGeNET

Set type: genes associated with a disease
Resource: https://www.disgenet.org

Genes (22):
ATP2A2, ATP2C1, CASP3, CKAP4, COL11A2, CXCL8, DNAH8, DSP, ERBB2, HLA-B, IVL, NOTCH1, PARP1, PPARA, PXDNL, RPE65, SLC8A1, SLURP1, SP1, TP63, UVRAG, YY1
